Organism: Homo sapiens
Source: TargetScanHuman 8.0
Method: default predictions from seed matches in 3' UTRs; a lower score predicts stronger repression

Cumulative weighted context++ score -0.4 or lower (54):
NFIA, ARMCX1, PURB, SLC4A4, RGS1, SIAH1, HSP90B1, C18orf54, TBC1D17, NDP, PEX16, HLF, FPGT-TNNI3K, SP3, RNF145, GTPBP8, SLC37A3, ACVR2A, LMO2, SEPTIN8, FBXW7, IL6ST, ECT2, ARPC5L, PTS,
GTSF1, USP16, PHF19, FBXO8, RHOB, ATP10D, PDZD11, DNAJB13, RCN2, SYAP1, LAYN, FAM199X, SNX24, CYTIP, INPP5B, LELP1, WDR62, MID1IP1, CCDC149, LACC1, ATP7A, TNNI3K, ACSL3, GALNT18, RP11-192H23.4,
RWDD1, FOXO1, SLC25A32, ARMC1

Score from -0.4 to -0.2 (133):
SMOC1, RERG, F3, UBXN1, MARCHF3, SCARB1, NUP210, SLC23A2, ARPP19, CNOT1, SHOX2, XPR1, PHF20L1, NLRP3, INPP4A, TENT5A, COPS2, NUTF2, RPS6KB1, KANSL1L, PTBP2, SLC39A1, SORBS1, METAP1, AKAP1,
RUBCN, POMP, MFSD6, NFIB, ITPR3, CLSTN1, KLK15, ARID1A, SLC24A2, PROKR2, CTSV, KLF12, RASA1, RFTN2, GABPB2, NAA50, SREK1, ANKRD17, PRDM1, CTNNA2, FZD4, SCN1A, SYNCRIP, ZEB1, MMP19,
SSRP1, ST8SIA3, GFPT1, APC, MSMO1, RAB8B, DESI2, EYA3, SPRED1, KAT6A, NXF1, RNF34, SLCO1A2, HHEX, PFN2, BRPF3, ULK2, ATP2B1, COPS8, PLAGL2, VAMP2, CBLB, ST3GAL1, ZFHX3, MYBL1,
CRIM1, CCT3, SLC8A1, G3BP1, NUCKS1, MPZ, RAP2A, VHL, SRP19, LRMDA, ATP1B1, MBNL3, KPNA3, ZZZ3, BRINP3, SRSF10, GPM6B, WASL, TMEM178B, LYPD6, RASSF4, NF2, KBTBD6, LHX8, FOXO3,
WDR77, NDNF, STIM1, PDS5B, TMEM64, SEPTIN4, DNAJC6, RUBCNL, EIF4E3, PURA, USP42, CSPG5, ELP4, PAX5, XKR6, RYBP, SMARCD1, POU2F1, CDK17, MEF2C, ACTRT3, BRMS1L, KLF7, DOCK2, ADCYAP1,
ERO1B, SEPTIN6, SCAF8, MAP4, SGMS2, TSLIG3A, MMP16, LRRC19

Score weaker than -0.2, or not scored (228):
ABCG4, ABHD13, ABI2, ADGRB3, AEBP2, AGMO, AGO3, AIFM1, ANKFY1, APOBEC4, ATG7, ATL2, ATXN7L1, C17orf75, CALML4, CAND1, CARM1, CBX5, CCDC85C, CCNT2, CDYL, CEP41, CHUK, CLPB, CNDP1,
CNOT2, CPEB3, CREBZF, CSNK1G1, DCUN1D3, DENND5B, DLEU1, E2F1, EBF3, EIF5B, ELF2, ELK4, ELL2, EMSY, ENPP5, EPOR, EPSTI1, ERC1, FAM168A, FAT1, FBXL4, FBXO28, FBXO30, FDX2, FGFR2,
FHIP2A, FNBP1L, FOXP1, FRMD4A, FUBP3, GARRE1, GLIPR1, GLUL, GNA13, GON7, GPR155, GPR22, GRAMD4, GRHPR, HDAC4, HEY2, HIPK2, HMGCS1, HNMT, IFNLR1, IGF1R, JMY, KCNMB4, KIAA1755, KIF4A,
KMT2C, LIF, LONP2, LRP12, LRRC40, MAFB, MAP1B, MAP2K6, MAT2B, MBNL1, MBOAT2, MCMBP, MEF2D, MGA, MOSPD1, MSI2, MTMR2, MTSS1, MYCBP, MYH10, NCOA1, NFASC, NFIC, NLE1, NOVA2,
NRF1, NRXN3, NUDT3, OPCML, OTUD4, PA2G4, PAX6, PCDH12, PDE3B, PDE4D, PDPK1, PDS5A, PFKFB3, PHIP, PHKG2, PHLPP1, PIK3C2A, PKNOX1, PKP4, PLCE1, PLEKHA3, PLEKHH1, POLR1C, POLR3E, PPP1R15A,
PRKACB, PRKCE, PRR14L, PSD3, PSMA5, QTMAN, RAB10, RALGPS2, RBBP4, RBM20, RBMS2, RBPJ, RC3H1, RELCH, RGS9BP, RIMS3, RNF217, RNF4, RORB, RP11-10A14.4, RP11-315D16.2, RPS15A, RRAS2, RSBN1L, SACK1D,
SCN2A, SCN3A, SDC2, SECISBP2L, SELENOT, SESN3, SETBP1, SH2B3, SH3D19, SLC35F1, SNCA, SOX11, SOX6, SP1, SPATA13, SPPL2A, SPTLC2, SRGAP3, SRPK2, STK39, STYX, TAOK3, TBC1D15, TBC1D4, TCERG1,
TENT4B, TENT5C, TET3, TGFBR2, TGFBR3, TIAL1, TMC5, TMED7, TMEM170A, TMEM47, TNRC6B, TOP2B, TRMT2B, TRPV2, TSC22D1, TSHZ3, TSPAN5, TWIST1, TXLNG, U2SURP, UBE2A, UBE2W, UCP3, UHMK1, UQCC1,
USP6NL, VAV3, VMP1, VPS39, VTI1A, VXN, WBP1L, WDR26, WDR43, WDR7, ZBTB10, ZBTB18, ZBTB4, ZBTB40, ZBTB41, ZC3H6, ZCCHC14, ZFP3, ZFX, ZIC1, ZNF207, ZNF395, ZNF507, ZNF706, ZSCAN12,
ZSWIM7, ZXDA, ZXDB

microRNA family: miR-223-3p (seed GUCAGUU)
Members: hsa-miR-223-3p UGUCAGUUUGUCAAAUACCCCA
